GO term: phosphodiesterase activity, acting on 3'-phosphoglycolate-terminated DNA strands
Species: Bos taurus
Database: Gene Ontology annotations
Description: Catalysis of the hydrolytic removal of phosphoglycolate from the 3'-terminus of a 3'-phosphoglycolate-terminated DNA strand.
Identifier: GO:0090580
Parent terms: is a phosphoric diester hydrolase activity; is a catalytic activity, acting on DNA
Aspect: molecular function
Evidence codes: IEA electronic annotation

Genes annotated directly (1):
- APEX1 (apurinic/apyrimidinic endodeoxyribonuclease 1): enables, IEA
